Gene list: cardiovascular diseases; coronary artery disease
Species: Homo sapiens
Database: Harmonizome dataset GAD Gene-Disease Associations
Description: disease cluster belonging to disease group cardiovascular (Genetic Association Database)
Set type: disease
Association: gene-disease associations curated from genetic association studies
Measurement: genetic association by data aggregation from genome-wide association and other genetic association studies

Genes (13):
- ACE (angiotensin I converting enzyme)
- AGT (angiotensinogen)
- AGTR1 (angiotensin II receptor type 1)
- AGTR2 (angiotensin II receptor type 2)
- BDKRB1 (bradykinin receptor B1)
- BDKRB2 (bradykinin receptor B2)
- CYBA (cytochrome b-245 alpha chain)
- CYP11B1 (cytochrome P450 family 11 subfamily B member 1)
- F12 (coagulation factor XII)
- KLK1 (kallikrein 1)
- KNG1 (kininogen 1)
- NOS3 (nitric oxide synthase 3)
- REN (renin)
